# HYPERCHOLESTEROLEMIA, FAMILIAL

Organism: Homo sapiens
Source: Harmonizome dataset CTD Gene-Disease Associations
Set type: disease
Association: gene-disease associations by manual literature curation
Measurement: association by literature curation

Genes (7):
LDLR, GHR, ABCA1, ITIH4, EPHX2, APOA2, PPP1R17

Link: http://ctdbase.org/detail.go?type=disease&acc=OMIM:143890
